# Ebola Hemorrhagic Fever

Organism: Homo sapiens
Source: miEAA, HMDD precursor

microRNAs (1):
- hsa-mir-1246
